Organism: Homo sapiens
Source: Harmonizome dataset PFOCR Pathway Figure Associations 2023
Set type: pathway

Genes (18):
- AGT (angiotensinogen)
- AMFR (autocrine motility factor receptor)
- APOE (apolipoprotein E)
- ATF3 (activating transcription factor 3)
- BMAL1 (basic helix-loop-helix ARNT like 1)
- BMP7 (bone morphogenetic protein 7)
- ERBB2 (erb-b2 receptor tyrosine kinase 2)
- EVX1 (even-skipped homeobox 1)
- F11R (F11 receptor)
- GAB1 (GRB2 associated binding protein 1)
- GNB1 (G protein subunit beta 1)
- HHIP (hedgehog interacting protein)
- LEPR (leptin receptor)
- LRP8 (LDL receptor related protein 8)
- PIK3CG (phosphatidylinositol-4,5-bisphosphate 3-kinase catalytic subunit gamma)
- TFRC (transferrin receptor)
- TGFBR1 (transforming growth factor beta receptor 1)
- TLR2 (toll like receptor 2)

Set: PMC2729268__F2
Map of protein interactivity (binding, regulation, modification) between genes revealed to be significantly associated with bladder cancer in urothelial cell samples (Pathway Figure Optical Character Recognition, )
Study: PMC2729268
Link: https://pfocr.wikipathways.org/figures/PMC2729268__F2.html
